abnormal vascular endothelial cell morphology
Mus musculus (genes given as human orthologs), Harmonizome dataset MPO Gene-Phenotype Associations

any structural anomaly of the cells that line the vasculature (Mammalian Phenotype Ontology, MP_0006055)

Link: http://www.informatics.jax.org/searches/Phat.cgi?id=MP:0006055
Set type: phenotype
Association: gene-phenotype associations from phenotyping studies of knockout mice
Measurement: association by various assays depending on phenotype

Genes (50):
ADAM19 ADM ANGPT1 ARHGEF26 BCL2 BRAF C1GALT1 CAV1 CAVIN1 CAVIN2 CCM2 CD40LG CD44 CLIC4 COL15A1 CREBBP FLT1 FOLH1 GIT1 HDAC7 ISL1 ITGB8 KLF2 MAPK7 MDK
MGAT1 NGF NOS3 PDGFB PDGFRB PLOD3 PLVAP PPARA PSAP PSEN1 PTPN12 PTPRJ QKI RARB RASIP1 RECK S1PR1 SELP SHC1 SMAD5 SOX18 TEK TIE1 VEGFA VEZF1
